Gene set: Selenium
Species: Homo sapiens
Database: Harmonizome dataset HMDB Metabolites of Enzymes
Description: A chalcogen that has formula Se. (Chemical Entities of Biological Interest Ontology, CHEBI_27568)
Link: http://www.hmdb.ca/metabolites/HMDB01349
Set type: metabolite
Association: protein-metabolite associations by manual literature curation
Measurement: association by literature curation

Genes (26):
AKR7L, DIO1, DIO2, GPX1, GPX2, GPX3, GPX4, GPX5, GPX6, GPX7, MSRB1, SELENBP1, SELENOF, SELENOI, SELENOK, SELENOM, SELENON, SELENOP, SELENOS, SELENOW, SEPHS1, SEPHS2, SEPSECS, TXNRD1, TXNRD2,
TXNRD3
